Organism: Homo sapiens
Source: GenCC gene-disease validity submissions

Genes (1):
- REXO2 (RNA exonuclease 2): moderate (autosomal dominant, PanelApp Australia) PMID:39107301

Disease: type 1 interferonopathy of childhood
Identifier: MONDO:0957408
